Gene set: Glucuronic Acid
Species: Homo sapiens
Database: Enrichr library Metabolomics Workbench Metabolites 2022
Set type: enzymes and proteins linked to a metabolite
Resource: https://www.metabolomicsworkbench.org/

Genes (20):
GUSB, MIOX, UGT1A1, UGT1A10, UGT1A3, UGT1A4, UGT1A5, UGT1A6, UGT1A7, UGT1A8, UGT1A9, UGT2A1, UGT2A2, UGT2B10, UGT2B11, UGT2B15, UGT2B17, UGT2B28, UGT2B4, UGT2B7
